Organism: Homo sapiens
Source: Alliance of Genome Resources disease annotations
Evidence codes: IAGP association of genotype and phenotype

Associated genes (1):
- CD27 (CD27 molecule): implicated, IAGP

Disease: lymphoproliferative syndrome 2
A lymphoproliferative syndrome characterized by autosomal recessive inheritance, persistent symptomatic Epstein-Barr virus-associated viremia, hypogammaglobulinemia, and impairment in specific antibody function and that has material basis in homozygous mutation in the CD27 gene on chromosome 12p13.
Identifier: DOID:0060708
Synonyms: CD27 deficiency; LPFS2
Parent terms: is a autosomal recessive disease; is a lymphoproliferative syndrome
